# mitochondrion localization

Organism: Gallus gallus
Source: Gene Ontology annotations
Aspect: biological process
Evidence codes: IBA biological aspect of ancestor; IEA electronic annotation

Any process in which a mitochondrion or mitochondria are transported to, and/or maintained in, a specific location within the cell.

Genes annotated directly (6):
- SRL (sarcalumenin): involved in, IBA
- BRAT1 (BRCA1 associated ATM activator 1): involved in, IEA
- MUL1 (mitochondrial E3 ubiquitin protein ligase 1): involved in, IEA
- LRRK2 (leucine rich repeat kinase 2): involved in, IEA
- MFN2 (mitofusin 2): involved in, IBA
- MFN1 (mitofusin 1): involved in, IBA; IEA

Further genes annotated to more specific terms (22):
ACTR10, ACTR10L, ARMC10, CLUH, DNM1L, EPCIP, HAP1, HIF1A, HSBP1, KIF1BP, KIF5B, LOC107050879, MSTO1, NEFH, NEFL, PKD1, RHOT1, RHOT2, SPAST, SYBU, TRAK1, TRAK2

Identifier: GO:0051646
Synonyms: establishment and maintenance of mitochondria localization; establishment and maintenance of mitochondrion localization; localization of mitochondria; localization of mitochondrion; mitochondria localization; mitochondrial localization
Parent terms: is a organelle localization
Child terms with annotated genes: mitochondrion distribution (9); establishment of mitochondrion localization (16)
